# SLC27A6

Organism: Homo sapiens
Source: miEAA, miRTarBase mature

microRNAs (2):
hsa-miR-335-5p, hsa-miR-26b-5p
